GO term: skeletal muscle cell differentiation
Species: Danio rerio
Database: Gene Ontology annotations
Description: The process in which a relatively unspecialized cell acquires specialized features of a skeletal muscle cell, a somatic cell located in skeletal muscle.
Identifier: GO:0035914
Parent terms: is a cell differentiation; part of skeletal muscle tissue development
Child terms with annotated genes: skeletal muscle satellite cell differentiation (1); skeletal muscle fiber differentiation (2)
Aspect: biological process
Evidence codes: IBA biological aspect of ancestor; IGI genetic interaction; IMP mutant phenotype

Genes annotated directly (4):
- fhl1a (four and a half LIM domains 1a): acts upstream of or within, IMP PMID:29521230
- cdkn1a (cyclin dependent kinase inhibitor 1A): acts upstream of or within, IGI with ZFIN:ZDB-MRPHLNO-070118-1, ZFIN:ZDB-MRPHLNO-110323-3 PMID:21147088; IMP PMID:21147088
- myod1 (myogenic differentiation 1): acts upstream of or within, IGI with ZFIN:ZDB-MRPHLNO-070118-1, ZFIN:ZDB-MRPHLNO-110323-3 PMID:21147088 | involved in, IBA
- myf6 (myogenic factor 6): involved in, IBA

Further genes annotated to more specific terms (2):
- klhl40a (kelch like family member 40a)
- klhl40b (kelch like family member 40b)
